# Effector regulatory T(eTreg) cell, Heart

Organism: Mus musculus
Source: CellMarker 2.0
Tissue: Heart
Condition: normal

Marker genes (3):
- Foxp3 (forkhead box P3): experiment (PMID 32985264)
- Il2ra (interleukin 2 receptor, alpha chain): reported as CD25; experiment (PMID 32985264)
- Klrg1 (killer cell lectin-like receptor subfamily G, member 1): experiment (PMID 32985264)

Papers: A Unique Population of Regulatory T Cells in Heart Potentiates Cardiac Protection From Myocardial Infarction. Circulation 2020 (PMID 32985264)
